kle-2 (Condensin-2 complex subunit kle-2)
Caenorhabditis elegans, TFLink, small- and large-scale evidence

Targets (1708):
aagr-3, aak-2, aakg-5, aars-2, aat-3, abce-1, abcf-2, abhd-11.2, abhd-5.2, abi-1, abl-1, abt-2, abtm-1, abu-13, acc-4, acdh-13, acdh-3, acer-1, acin-1, acl-6, acl-8, aco-2, acr-18, acs-13, acs-19,
act-1, act-2, act-3, act-4, acy-1, acy-3, adk-1, adm-2, adr-1, agl-1, agt-2, ahcy-1, ahsa-1, ain-1, aipl-1, air-1, air-2, akir-1, akt-2, alg-1, alg-2, alg-5, algn-10, algn-13, algn-5,
algn-6, alh-6, alh-9, allo-1, aly-2, anc-1, ani-1, anmt-1, ant-1.1, apa-2, apb-1, apg-1, apm-3, app-1, aps-1, aps-2, aps-3, aptf-2, arc-1, arf-1, arf-6, ari-1.4, arid-1, arl-8, arle-14,
arp-1, arx-2, arx-7, asb-2, asd-1, asd-2, asg-2, aspm-1, ast-1, atad-3, atf-6, atf-8, atfs-1, atg-16.1, atg-16.2, atg-18, atg-9, atg9, athp-1, atl-1, atm-1, atp-1, atp-2, atp-3, atp-5,
attf-2, attf-3, attf-5, atx-2, ave-1, baf-1, bag-1, bath-36, bath-41, bath-42, bath-43, bath-5, bcat-1, bcl-7, best-8, bet-2, bir-1, bir-2, bmk-1, bmy-1, bra-1, bra-2, brc-1, bris-1, btb-4,
btbd-10, bub-1, bub-3, C51G7.1, cal-5, calf-1, calm-1, calu-1, cap-1, cap-2, capg-1, capg-2, cars-1, cas-1, cash-1, cav-2, cbp-1, ccch-1, ccdc-47, ccf-1, ccr-4, cct-2, cct-5, cct-6, cct-7,
cct-8, ccz-1, cdc-48.1, cdc-48.2, cdc-6, cdc-7, cdc-73, cdd-2, cdgs-1, cdk-1, cdk-11.2, cdk-12, cdk-5, cdk-7, cdk-9, cdt-1, cdt-2, cebp-1, cebp-2, cec-1, cec-3, cec-5, ceclc-5, ced-7, ceh-34,
ceh-38, ceh-39, ceh-83, ceh-92, cel-1, cept-2, cest-5.1, cey-2, cey-4, cfim-1, cfim-2, cgh-1, chaf-1, chaf-2, chc-1, chd-7, chk-1, chmp-7, chs-2, cic-1, cids-2, cif-1, cisd-3.2, cit-1.1, cit-1.2,
cJTB-like, ckb-4, cki-2, cku-80, cla-1, clec-104, clec-123, clec-126, clec-53, clec-87, clh-5, clic-1, clp-2, clpp-1, cls-2, clsp-1, clu-1, cmk-1, cmt-1, cnb-1, cnc-7, cnk-1, cnnm-2, cnt-1, coa-3,
coel-1, cogc-2, cogc-4, cogc-6, coh-3, col-2, col-38, col-52, col-8, com-1, copb-2, copd-1, copz-1, coq-3, cox-10, cox-14, cox-16, cox-4, cox-5A, cox-5B, cox-6B, cpf-1, cpf-2, cpn-3, cpsf-1,
cpsf-4, cpt-2, cra-1, crh-2, crn-1, crt-1, csa-1, csb-1, ctf-4, ctf-8, ctns-1, cts-1, cul-3, cul-4, cup-14, cwc-15, cyb-1, cyc-1, cyc-2.1, cye-1, cyk-3, cyk-4, cyn-1, cyn-10, cyn-11,
cyn-3, cyn-4, cyn-5, cyn-7, cyn-8, cyp-25A4, cyp-33C2, cyy-1, czw-1, dad-1, daf-10, daf-15, daf-18, daf-19, dagl-2, dao-5, dbt-1, dcn-1, dcp-66, ddb-1, ddp-1, ddx-15, ddx-23, ddx-35, denn-4,
dhhc-1, dhhc-14, dhhc-4, dhhc-7, dhhc-9, dhs-1, dhs-11, dhs-2, din-1, dlat-1, dlat-2, dld-1, dli-1, dlk-1, dlst-1, dna-2, dnc-1, dnc-2, dnj-1, dnj-10, dnj-11, dnj-12, dnj-13, dnj-14, dnj-16,
dnj-19, dnj-20, dnj-22, dnj-23, dnj-25, dnj-28, dnj-29, dnj-5, dnj-7, dnj-9, dnsn-1, dog-1, dohh-1, dot-1.1, dph-2, dpl-1, dpy-13, dpy-22, dpy-23, dpy-26, dpy-27, drap-1, drh-1, drr-2, dscc-1,
dsh-2, duo-3, dus-2, dvc-1, dxbp-1, dyf-3, eaf-1, ears-2, eas-1, eat-16, ech-2, ech-4, ech-5, ect-2, edc-4, eea-1, eef-1A.1, eef-1B.1, eef-1B.2, eef-1G, eef-2, eel-1, efl-1, efr-3, eftu-2,
egg-5, egl-10, egl-30, egl-4, ego-2, egrh-2, ehbp-1, eif-1, eif-1.A, eif-2Bbeta, eif-2Bepsilon, eif-2Bgamma, eif-2gamma, eif-3.B, eif-3.C, eif-3.D, eif-3.E, eif-3.H, eif-3.I, eif-6, ekl-4, elb-1, elf-1, elks-1, emb-1,
emb-27, emb-5, emc-6, emr-1, enpl-1, enri-1, ent-1, ent-2, ent-6, enu-3.1, enu-3.2, enu-3.3, eor-1, eor-2, epc-1, epg-4, epg-6, epg-7, epn-1, ept-1, erfa-3, ergi-3, erh-1, eri-12, erm-1,
ero-1, erp-44.1, ets-6, evl-14, evl-18, exo-1, exo-3, exoc-8, exos-2, exos-3, exos-4.1, exos-8, exos-9, fahd-1, fan-1, farl-11, fars-1, fars-2, fau-1, fbxa-111, fbxa-120, fbxa-153, fbxa-3, fbxa-76, fbxa-77,
fbxa-90, fbxb-58, fbxb-88, fbxc-19, fbxc-33, fbxc-44, fcd-2, fce-2, fcho-1, fdgt-1, fib-1, figl-1, fipp-1, fipr-17, fipr-29, fkb-1, fkh-7, flap-1, flcn-1, fld-1, flh-2, fli-1, fntb-1, frg-1, ftt-2,
fubl-1, fubl-3, fusm-2, fust-1, fzy-1, gap-3, gas-1, gba-2, gbas-1, gcc-1, gcn-1, gcn-2, gcna-1, gcy-28, gcy-33, gcy-35, gei-1, gei-14, gei-6, gei-8, gex-3, gfat-1, gfi-3, gfl-1, git-1,
glb-31, glit-1, glo-4, glr-6, gly-12, gly-13, gly-7, gly-9, gmeb-1, gmn-1, gmps-1, goa-1, gob-1, gon-4, gpa-9, gpap-1, gpc-2, gpr-1, gpr-2, grk-1, grsp-1, gsa-1, gsp-2, gsr-1, gstk-1,
gtbp-1, gtsf-1, gut-2, gyf-1, hach-1, haf-3, haf-6, hasp-1, hat-1, hcf-1, hcp-1, hcp-2, hcp-6, hda-1, hda-6, hel-1, hgap-1, hil-2, hil-3, hil-4, hil-7, him-17, hinf-1, hira-1, his-1,
his-2, his-24, his-3, his-4, his-48, his-72, hlh-11, hmbx-1, hmg-1.1, hmg-1.2, hmg-11, hmg-12, hmg-20, hmg-6, hmgr-1, hmgs-1, hmp-1, hop-1, hpo-18, hpo-29, hpo-8, hpo-9, hpr-17, hrg-1, hrpf-1,
hrpk-1, hrpr-1, hrpu-1, hrpu-2, hsd-2, hsp-1, hsp-110, hsp-16.2, hsp-16.41, hsp-3, hsp-6, hsp-60, hsp-90, hsr-9, hst-2, hst-6, htz-1, hum-5, hut-1, hxk-2, hxk-3, hyl-2, hyls-1, icd-1, icd-2,
icp-1, ida-1, idha-1, idhb-1, idhg-1, ifet-1, iff-1, iff-2, ifg-1, ift-43, ify-1, ile-1, ile-2, ilkp-1, ima-1, ima-2, ima-3, imb-1, imb-2, immt-1, imp-2, impt-1, inf-1, ins-33, ins-39,
ints-1, ints-11, ints-4, ints-5, ints-9, inx-13, inx-2, inx-3, inx-7, ipla-3, ipla-6, ippk-1, irld-50, irld-63, irld-66, islo-1, isp-1, isw-1, isy-1, itsn-1, ivns-1, ivph-3, jhdm-1, jmjc-1, jmjd-1.2,
jmjd-4, jtr-1, jun-1, kars-1, kbp-1, kbp-3, kbp-4, kbp-5, kcc-2, kel-3, kgb-1, kin-10, kin-20, kin-29, kle-2, klp-11, klp-16, klp-18, klp-19, klp-7, knl-1, knl-2, knl-3, krr-1, kup-1,
lact-3, larp-1, larp-5, lbp-4, lbp-9, ldp-1, lec-1, lec-2, lem-2, lem-3, lem-4, lep-2, let-391, let-504, let-607, let-630, let-711, let-754, let-858, let-92, lev-9, lfi-1, lgc-27, lgc-47, lgg-1,
lgg-2, lgg-3, lgl-1, lido-13, lido-7, lig-1, lin-13, lin-14, lin-15B, lin-23, lin-25, lin-28, lin-35, lin-36, lin-38, lin-40, lin-42, lin-46, lin-49, lin-5, lin-53, lin-54, lin-59, lin-61, lin-66,
lin-7, lin-9, lis-1, lit-1, lmd-1, lmd-3, lmp-1, lmtr-3, lpd-2, lpd-3, lpd-6, lpd-7, lpd-9, lrk-1, lsm-1, lsm-7, lst-5, lst-6, lsy-13, lsy-2, ltd-1, maa-1, mab-20, mab-3, mab-31,
maco-1, madf-11, madf-2, madf-8, madf-9, maea-1, mafr-1, mak-2, malt-1, mam-2, manf-1, mans-3, maph-1.1, marb-1, marc-6, mars-1, mask-1, math-1, math-33, mbf-1, mbk-1, mboa-6, mboa-7, mccc-1, mcd-1,
mcm-10, mcm-2, mcm-3, mcm-4, mcm-6, mcm-7, mcrs-1, mct-6, mdf-1, mdf-2, mdl-1, mdt-1.2, mdt-19, mdt-22, mdt-26, mdt-6, mec-6, mek-1, mek-5, mekk-3, mel-28, mel-32, mel-46, memb-2, mep-1,
mes-2, mes-6, mesp-1, met-1, metl-1, metl-17, metl-2, metl-6, metr-1, mev-1, mex-1, mff-2, mib-1, mics-1, micu-1, mif-3, mif-4, mig-22, mig-38, mihp-1, mis-12, misc-1, mix-1, miz-1, mlc-1,
mlc-3, mlcd-1, mmab-1, mnk-1, mob-3, mog-3, mog-4, mog-5, mom-1, mppb-1, mpst-1, mpz-5, mrck-1, mre-11, mrg-1, mrpl-1, mrpl-11, mrpl-12, mrpl-15, mrpl-16, mrpl-17, mrpl-2, mrpl-20, mrpl-23, mrpl-28,
mrpl-35, mrpl-36, mrpl-37, mrpl-39, mrpl-40, mrpl-44, mrpl-45, mrpl-47, mrpl-49, mrpl-55, mrps-17, mrps-18C, mrps-21, mrps-23, mrps-24, mrps-25, mrps-28, mrps-35, mrps-7, mrps-9, mrrf-1, mrs-2, mtch-1, mtcu-2, mtm-3,
mtm-5, mtm-9, mtq-2, mtr-4, mtss-1, mtx-1, mup-2, mut-15, mut-16, mut-7, mxl-2, myrf-1, myrf-2, mys-1, mys-4, mzt-1, nap-1, nape-1, nasp-2, natc-1, nath-10, nbet-1, ncap-1, ncbp-1, ndc-80,
ndk-1, nduf-7, nduf-9, ndx-6, nefr-1, nep-18, nep-26, nfi-1, nfyc-1, nhl-2, nhr-119, nhr-142, nhr-193, nhr-217, nhr-23, nhr-256, nhr-40, nhr-41, nhr-47, nhr-48, nhr-49, nhr-64, nhr-66, nhx-5, nhx-8,
nifk-1, nipa-1, nipi-3, nit-1, nlp-25, nlp-4, nmad-1, nmat-2, nog-1, nol-10, nol-56, nol-58, nol-6, nola-3, nono-1, nop-1, nos-3, nphp-1, npp-1, npp-10, npp-14, npp-15, npp-22, npp-23, npp-3,
npp-5, npp-6, npp-7, npp-8, nprt-1, nra-2, nra-4, nrd-1, nrde-2, nrde-4, nrx-1, nsf-1, nspc-17, nspf-1, nstp-10, nstp-6, nsun-1, nsun-5, ntl-11, ntl-2.1, ntl-4, nuaf-1, nucb-1, nud-1, nuo-1,
nuo-3, nuo-6, nurf-1, oef-1, oga-1, ogt-1, orc-1, orc-3, orc-4, orc-5, ostb-1, ostf-4, otub-2, paa-1, pab-1, pab-2, pabp-2, pafo-1, pak-2, pan-1, panl-3, paqr-1, paqr-2, par-2, pars-1,
pars-2, pas-3, pas-4, pas-5, pash-1, pat-4, patr-1, pbrm-1, pbs-1, pbs-2, pbs-3, pbs-7, pcaf-1, pch-2, pck-2, pcmd-1, pcn-1, pcrg-1, pde-12, pdhb-1, pdhk-2, pdi-1, pdi-2, pdi-3, pdi-6,
pdp-1, pdr-1, peb-1, pelo-1, perm-3, pes-9, pfd-3, pfd-5, pfd-6, pfn-2, pfs-2, pgal-1, pghm-1, pha-4, phb-1, phb-2, phf-31, phip-1, phm-2, pho-11, pid-3, pif-1, pifk-1B, pig-1, piga-1,
pigb-1, piit-1, pik-1, pir-1, pix-1, pkc-3, plc-4, plk-1, plp-1, plp-2, plpp-1.3, plpr-1, plrg-1, pmp-3, pola-1, pole-1, pole-4, polh-1, polk-1, ppfr-1, ppfr-2, pph-4.1, pph-4.2, pph-5, ppk-3,
ppm-1.A, ppm-1.G, ppm-1.H, ppm-2, pptr-2, pqbp-1.1, pqn-21, pqn-36, pqn-41, pqn-51, pqn-59, pqn-68, pqn-70, pqn-87, praf-3, prcc-1, pri-1, pri-2, prmt-9, pro-3, prp-19, prp-6, prp-8, psf-1, psf-3,
ptp-1, ptp-2, ptr-19, ptr-22, ptrn-1, puf-9, pus-1, pvf-1, pygl-1, rab-11.1, rab-14, rab-18, rab-3, rab-5, rab-7, rab-8, rack-1, rad-23, rad-51, rae-1, ragc-1, ral-1, ran-1, ran-3, ran-4,
ran-5, rars-1, rbc-1, rbc-2, rbd-1, rbg-1, rbg-2, rbg-3, rbm-12, rbm-28, rbm-3.1, rbm-3.2, rbm-39, rbm-5, rbm-7, rbmx-2, rbr-2, rbx-2, rcor-1, rcq-5, rde-10, rde-2, rde-3, rde-4, rec-1,
ret-1, rfc-1, rfc-2, rfc-4, rfl-1, rfp-1, rga-4, rga-8, rgef-1, rgr-1, rgs-5, rgs-6, rha-2, rheb-1, rib-1, rib-2, ribo-1, ric-19, ric-7, ril-1, riok-1, riok-2, rmd-1, rme-4, rme-8,
rmh-2, rnf-1, rnf-121, rnh-2, rnp-2, rnp-6, rnr-1, rnr-2, romo-1, row-1, rpa-2, rpac-19, rpb-11, rpb-12, rpb-3, rpb-4, rpb-6, rpb-7, rpb-8, rpc-1, rpl-10L, rpl-11.2, rpl-12, rpl-13, rpl-14,
rpl-15, rpl-17, rpl-18, rpl-18A, rpl-21, rpl-22, rpl-23, rpl-23A.2, rpl-24, rpl-26, rpl-28, rpl-29, rpl-3, rpl-30, rpl-32, rpl-34, rpl-35, rpl-35A, rpl-36, rpl-36A, rpl-37A, rpl-38, rpl-39, rpl-4, rpl-41.2,
rpl-5, rpl-6, rpl-7, rpl-7A, rpl-8, rpl-9, rplp-0, rpn-1, rpn-11, rpn-12, rpn-2, rpn-3, rpn-7, rpn-9, rps-10, rps-11, rps-12, rps-14, rps-15, rps-15A, rps-18, rps-19, rps-20, rps-21, rps-24,
rps-25, rps-27, rps-27A, rps-28, rps-3, rps-3A, rps-4, rps-5, rps-6, rps-7, rps-9, rpsa-1, rpt-1, rpt-2, rpt-4, rrf-2, rrf-3, rrp-1, rrsr-1, rsa-1, rsa-2, rsd-3, rsf-1, rsl-24D1, rsp-1,
rsp-2, rsp-3, rsp-5, rsp-6, rsp-7, rsp-8, rsr-1, rsu-1, rtfo-1, ruvb-1, ruvb-2, sam-4, san-1, sar-1, sars-2, sas-4, sas-5, sas-6, sax-2, scc-2, scl-21, sco-1, scp-1, scpl-3, scyl-1,
sdc-1, sdc-2, sdha-1, sdhd-1, sds-22, sdz-1, sdz-35, sec-15, sec-16A.2, sec-22, sec-24.1, sec-3, sec-31, sec-5, sec-61.A, sec-61.B, sec-61.G, seip-1, sel-10, sel-5, sel-9, selt-1.1, sep-1, ser-4, serp-1.1,
set-1, set-11, set-16, set-17, set-2, set-21, set-4, sftb-1, sftd-3, sgt-1, shc-1, simr-1, sin-3, sip-1, sir-2.2, ska-1, ska-3, skih-2, skn-1, skpt-1, slc-25A32, slc-25A42, slc-25A46, slc-30A9, sld-2,
slrp-1, sly-1, smc-3, smc-4, smc-5, smc-6, smcl-1, smg-1, smg-2, smg-8, smgl-2, smi-1, smn-1, smr-1, sms-2, smu-1, sna-2, snf-6, snfc-5, snpc-1.1, snpc-3.4, snr-1, snr-2, snr-3, snr-4,
snr-6, snrp-40.1, snu-66, snx-1, snx-13, sod-1, sod-2, sop-2, sop-3, sor-3, spas-1, spat-2, spat-3, spc-1, spcs-2, spd-1, spd-2, spd-5, spdl-1, spds-1, spe-17, spe-39, spe-48, spe-6, spe-9,
spg-7, spk-1, spn-4, spo-11, spr-2, spsb-1, spt-16, sptf-3, sqd-1, sqv-1, sqv-3, sqv-6, srd-4, sre-23, srg-14, srh-113, srh-128, srh-16, srh-170, srh-185, srh-2, srh-236, srh-36, srh-87, srh-89,
sri-5, sri-60, srp-7, SRP54, srpa-68, srr-10, srt-16, srw-115, srx-17, srx-28, ssb-1, sta-1, stau-1, stc-1, sti-1, stip-1, stn-1, str-12, str-93, strm-1, sucl-1, sucl-2, suco-1, suds-3, sup-17,
sup-37, sup-9, supr-1, sur-2, swd-2.2, swp-1, sws-1, swsn-1, swsn-2.2, swsn-3, swsn-4, swsn-6, swsn-9, swt-4, syd-2, syf-1, syf-2, sym-3, sym-4, symk-1, syp-2, syp-3, syp-4, sys-1, szy-20,
tads-1, taf-10, taf-11.3, taf-12, taf-3, taf-4, taf-6.2, taf-8, tag-266, tag-267, tag-273, tag-280, tag-281, tag-294, tag-30, tag-322, tag-325, tag-340, tag-342, tag-52, tag-65, tag-77, tap-1, tars-1, tasp-1,
tba-2, tbb-1, tbb-2, tbc-1, tbc-11, tbc-14, tbc-3, tbca-1, tbck-1, tbg-1, tcab-1, tcer-1, tctn-1, teg-1, teg-4, tent-5, test-1, tfg-1, thoc-3, thoc-5, thoc-7, tiar-1, timm-23, tin-13, tin-9.1,
tin-9.2, tipn-1, tir-1, tkt-1, tmbi-4, tmed-10, tns-1, tofu-1, tofu-5, tofu-6, tomm-20, top-2, tos-1, tram-1, trap-1, trap-2, trap-3, trap-4, tre-1, trm-2A, trpp-10, trr-1, try-5, tsfm-1, tsn-1,
tsp-21, ttc-37, ttc-7, ttll-4, ttm-5, tub-2, twf-2, twk-5, txbp-3, txdc-9, txt-19, tyms-1, uaf-2, uba-2, uba-5, ubc-12, ubc-18, ubc-20, ubc-25, ubc-3, ubc-7, ubc-9, ubh-4, ubq-2, ubql-1,
ubr-4, ubr-5, ubxn-1, ubxn-2, ubxn-3, ubxn-4, ubxn-6, ucp-4, ucr-1, ucr-2.1, ucr-2.2, uev-1, ufd-2, ufd-3, uggt-1, ulp-2, umps-1, unc-103, unc-108, unc-112, unc-115, unc-14, unc-16, unc-32, unc-33,
unc-36, unc-37, unc-40, unc-43, unc-45, unc-50, unc-54, unc-59, unc-60, unc-61, unc-69, unc-70, unc-73, unc-76, unc-84, unc-85, unc-86, unc-94, unk-1, urm-1, usip-1, uso-1, usp-14, usp-3, usp-33,
usp-39, usp-46, utp-20, utx-1, uvs-1, vab-1, vab-10, vamp-8, vang-1, vars-1, vbh-1, vdac-1, vha-1, vha-12, vha-13, vha-14, vha-15, vha-16, vha-8, vha-9, vhp-1, vig-1, vnut-1, vpr-1, vps-15,
vps-24, vps-25, vps-26, vps-28, vps-32.1, vps-33.1, vps-35, vps-36, vps-37, vps-39, vps-4, vps-50, vps-51, vps-60, wago-4, wapl-1, wdfy-2, wdfy-3, wdr-23, wdr-46, wdr-48, wdr-5.3, wdr-60, wee-1.3, wht-3,
wip-1, wrm-1, wts-1, wve-1, wwp-1, xbp-1, xbx-4, xnd-1, xpf-1, xpo-1, xpo-3, xrep-4, Y54G9A.7, Y74C10AM.1, ymel-1, zen-4, zfp-1, zfp-2, zfp-3, zhit-1, zip-1, zip-2, zip-4, zipt-7.2, zipt-9,
znf-207, znf-598, ztf-17, ztf-7, zwl-1, zyg-1, zyg-9, zyx-1
